# Meningioma

Organism: Homo sapiens
Source: Comparative Toxicogenomics Database

Marker or mechanism genes (13):
- AKT1 (AKT serine/threonine kinase 1): PMID 23334667
- ALAD (aminolevulinate dehydratase): PMID 16140629
- BAP1 (BRCA1 associated deubiquitinase 1): PMID 25231345
- CST3 (cystatin C): PMID 19747051
- CSTB (cystatin B): PMID 19747051
- CTSL (cathepsin L): PMID 19747051
- HES1 (hes family bHLH transcription factor 1): PMID 21127729
- MLLT10 (MLLT10 histone lysine methyltransferase DOT1L cofactor): PMID 21804547
- NF2 (NF2, moesin-ezrin-radixin like (MERLIN) tumor suppressor): PMID 23334667
- PGR (progesterone receptor): PMID 19731987, 19747051, 8008172
- PTEN (phosphatase and tensin homolog): PMID 12085208
- SMARCE1 (SWI/SNF related BAF chromatin remodeling complex subunit E1): PMID 35681054
- SMO (smoothened, frizzled class receptor): PMID 23334667

Identifier: MESH:D008579
